CD9 (Homo sapiens): relations recorded in curated interaction databases

CD9 interacts with ABCB1 (IntAct) [PMID 26686862]; ACIN1 (BioGRID) [PMID 35831314]; ACVR1 (IntAct) [PMID 26686862]; ADAM10 (IntAct) [PMID 23091066, 23289620, 26686862]; ADAM17 (IntAct) [PMID 26686862, 30455686]; ADAM2 (HPRD) [PMID 10518536]; ADGRE5 (IntAct) [PMID 26686862]; ADGRG1 (IntAct) [PMID 26686862]; ADGRL2 (IntAct) [PMID 26686862]; ADRB2 (BioGRID) [PMID 24561123]; ALCAM (IntAct/BioGRID) [PMID 26686862, 32801337]; ANXA6 (IntAct) [PMID 23289620]; ATP13A3 (IntAct) [PMID 26686862]; ATP1A1 (IntAct) [PMID 26686862]; ATP1B1 (IntAct) [PMID 26686862]; ATP1B3 (IntAct) [PMID 26686862]; ATP2B1 (IntAct) [PMID 26686862]; ATP2B4 (IntAct) [PMID 26686862]; ATP6V1A (IntAct) [PMID 21674799]; ATP6V1B1 (BioGRID) [PMID 21674799]; ATP7A (IntAct) [PMID 26686862]; BCAM (IntAct) [PMID 26686862]; BCLAF1 (BioGRID) [PMID 35831314]; CANX (HPRD) [PMID 9295027]; CAVIN2 (BioGRID) [PMID 35831314].
CD9 interacts with CD151 (IntAct) [PMID 23091066, 26686862]; CD19 (IntAct/BioGRID/HPRD) [PMID 9804823, 23289620]; CD276 (IntAct) [PMID 26686862]; CD36 (BioGRID/HPRD) [PMID 11238109]; CD38 (HPRD) [PMID 15941914]; CD44 (IntAct/DIP) [PMID 9117348, 26686862]; CD46 (BioGRID) [PMID 10741407]; CD53 (BioGRID/HPRD) [PMID 11959120]; CD59 (HPRD) [PMID 1377690]; CD63 (IntAct/BioGRID/HPRD) [PMID 8630057, 12036870, 23289620, 35220892]; CD81 (IntAct/BioGRID/HPRD) [PMID 8630057, 9804823, 12036870, 20124223, 23091066, 23289620 and 2 more]; CD82 (IntAct/BioGRID) [PMID 15492270, 26686862]; CELSR2 (IntAct) [PMID 26686862]; CHRNB2 (BioGRID) [PMID 33961781]; CLN8 (BioGRID) [PMID 23142642]; CNNM4 (IntAct) [PMID 26686862]; CNTNAP1 (IntAct) [PMID 26686862]; CTCF (BioGRID) [PMID 35831314]; CXADR (IntAct) [PMID 26686862]; DAAM1 (IntAct) [PMID 23289620]; DAG1 (IntAct) [PMID 26686862]; DAGLB (IntAct) [PMID 26686862]; DCAF8 (BioGRID) [PMID 35831314]; DDX39A (BioGRID) [PMID 32393512]; DNAJC9 (BioGRID) [PMID 35831314].
CD9 interacts with DSG1 (IntAct) [PMID 26686862]; ELAVL1 (IntAct/BioGRID) [PMID 19322201, 20370918]; ERBB4 (IntAct) [PMID 26686862]; FAM234A (IntAct) [PMID 26686862]; FLYWCH2 (IntAct/BioGRID) [PMID 30833792]; GALK1 (IntAct) [PMID 23289620]; GOT1 (BioGRID) [PMID 33961781]; GPRC5B (IntAct) [PMID 26686862]; HBEGF (HPRD) [PMID 1939101]; HLA-A (IntAct) [PMID 23289620]; HLA-DRB1 (IntAct) [PMID 23289620]; HNRNPH1 (BioGRID) [PMID 26760575]; HRAS (BioGRID) [PMID 30442762]; IGDCC4 (BioGRID) [PMID 33961781]; IGLL1 (IntAct) [PMID 23289620]; IGSF3 (IntAct) [PMID 26686862]; IGSF8 (IntAct/BioGRID/HPRD) [PMID 11504738, 23289620, 26186194, 26686862, 28514442, 30833792 and 1 more]; ITGA2 (BIND/IntAct/HPRD) [PMID 9812906, 9813091, 10429193, 26686862]; ITGA3 (BIND/IntAct/BioGRID/HPRD) [PMID 9812906, 9813091, 10065872, 10694273, 26686862]; ITGA5 (BIND/IntAct/BioGRID/HPRD) [PMID 9812906, 9813091, 10065872, 26686862]; ITGA6 (IntAct/HPRD) [PMID 8838570, 10711425, 23289620, 26686862]; ITGA7 (HPRD) [PMID 10459022]; ITGB1 (BIND/IntAct/BioGRID/HPRD) [PMID 8630057, 8838570, 9295027, 9812906, 9813091, 10459022 and 5 more]; ITGB3 (HPRD) [PMID 10429193]; ITGB4 (HPRD) [PMID 10711425].
CD9 interacts with KIT (BioGRID/HPRD) [PMID 12036870]; L1CAM (IntAct) [PMID 26686862]; LGALS1 (BioGRID) [PMID 33961781]; LGALS3BP (BioGRID) [PMID 20581239]; LNPEP (IntAct) [PMID 26686862]; LRRC74A (IntAct) [PMID 23289620]; MAP2K1 (IntAct/BioGRID) [PMID 31980649]; MAPK7 (IntAct/BioGRID) [PMID 31980649]; MCAM (IntAct) [PMID 23289620, 26686862]; MID1IP1 (IntAct/BioGRID) [PMID 30833792]; MME (IntAct) [PMID 23289620]; MMP14 (IntAct) [PMID 26686862]; MRC2 (IntAct) [PMID 26686862]; MYOF (IntAct) [PMID 26686862]; NECTIN3 (IntAct) [PMID 26686862]; NOLC1 (BioGRID) [PMID 35831314]; NRAS (BioGRID) [PMID 35271311]; NSA2 (BioGRID) [PMID 35271311]; OCLN (IntAct) [PMID 26686862]; ODF4 (IntAct/BioGRID) [PMID 32296183]; PCDHB5 (IntAct) [PMID 26686862]; PDGFRB (IntAct) [PMID 26686862]; PDIA6 (IntAct) [PMID 23289620]; PLA2G4A (BioGRID) [PMID 35831314]; PLXNB2 (IntAct) [PMID 26686862].
CD9 interacts with PRKCA (BioGRID/HPRD) [PMID 11325968]; PSMD14 (BioGRID) [PMID 30745168]; PTGFRN (IntAct/BioGRID/HPRD) [PMID 11087758, 11278880, 23091066, 23289620, 26686862, 30833792 and 1 more]; PTPRF (IntAct) [PMID 26686862]; RBBP7 (BioGRID) [PMID 35831314]; RNF4 (BioGRID) [PMID 29180619]; ROBO1 (IntAct) [PMID 26686862]; RPL5 (BioGRID) [PMID 35831314]; SDC1 (DIP) [PMID 9117348]; SDCBP (BioGRID) [PMID 35220892]; SDK2 (IntAct) [PMID 26686862]; SERPINH1 (BioGRID/HPRD) [PMID 10227388]; SLC12A2 (IntAct) [PMID 26686862]; SLC16A2 (IntAct) [PMID 26686862]; SLC22A1 (BioGRID) [PMID 31318583]; SLC22A2 (BioGRID) [PMID 31318583]; SLC39A14 (IntAct) [PMID 26686862]; SLC3A2 (IntAct) [PMID 23289620, 26686862]; SLC44A1 (IntAct) [PMID 23289620, 26686862]; SLC44A2 (IntAct) [PMID 26686862]; SLC7A5 (IntAct) [PMID 26686862]; SPSB4 (BioGRID) [PMID 33961781]; SRGAP1 (IntAct/BioGRID) [PMID 30021884]; SRRT (BioGRID) [PMID 33961781]; STOM (IntAct) [PMID 26686862].
CD9 interacts with STX2 (IntAct) [PMID 26686862]; STX3 (IntAct) [PMID 26686862]; STX4 (IntAct) [PMID 26686862]; TCOF1 (BioGRID) [PMID 35831314]; TENM2 (IntAct) [PMID 26686862]; TENM3 (IntAct) [PMID 26686862]; TEX101 (IntAct/BioGRID) [PMID 30097533]; TFRC (IntAct) [PMID 23289620, 26686862]; THRAP3 (BioGRID) [PMID 35831314]; TRIM67 (BioGRID) [PMID 36215168]; TSG101 (BioGRID) [PMID 35220892]; TSPAN1 (BioGRID) [PMID 33961781]; TSPAN14 (IntAct) [PMID 23289620, 26686862]; TSPAN15 (IntAct) [PMID 26686862]; TSPAN2 (BioGRID) [PMID 33961781]; TSPAN4 (BioGRID/HPRD) [PMID 9360996]; TSPAN5 (IntAct) [PMID 26686862]; TSPAN9 (IntAct) [PMID 23289620, 26686862]; VKORC1 (BioGRID) [PMID 21103663]; YBX3 (BioGRID) [PMID 35831314].
CD9 is in a complex with CD47 (CORUM) [PMID 10429193]; GP1BA (CORUM) [PMID 10429193]; ITGA2B (CORUM) [PMID 10429193]; ITGA6 (CORUM) [PMID 10711425]; ITGA7 (CORUM) [PMID 10459022]; ITGB1 (CORUM) [PMID 10459022]; ITGB3 (CORUM) [PMID 10429193]; ITGB4 (CORUM) [PMID 10711425].